GO term: receptor-receptor interaction
Species: Rattus norvegicus
Database: Gene Ontology annotations
Description: The aggregation, arrangement and bonding together of two or more different receptor complexes that individually undergo combination with a hormone, neurotransmitter, drug or intracellular messenger to form a higher level receptor complex. The formation of the higher level complex initiates a change in cell function.
Identifier: GO:0090722
Synonyms: hetero-receptor complex formation
Parent terms: is a signaling receptor binding
Aspect: molecular function
Evidence codes: IEA electronic annotation; IPI physical interaction; ISO sequence orthology

Genes annotated directly (5):
- Fgf20 (fibroblast growth factor 20): enables, IEA; ISO
- Adrb2 (adrenoceptor beta 2): enables, IPI with Gria1 (occurs in prefrontal cortex) PMID:20395454
- Fgfr1 (Fibroblast growth factor receptor 1): enables, ISO
- Fgf2 (fibroblast growth factor 2): enables, IEA; ISO
- Htr1a (5-hydroxytryptamine receptor 1A): enables, ISO
